Set: CHiP SOX17-20123909
Species: Mus musculus
Database: Enrichr library ESCAPE
Study: PMID:20123909
Set type: gene sets from embryonic stem cell studies: binding targets, perturbation responses, interactions and screen hits
Resource: http://www.maayanlab.net/ESCAPE/

Genes (1730):
1110064P04RIK, 1700013G24Rik, 1700025G04Rik, 1700037C18Rik, 2310022A10Rik, 2310033P09Rik, 2410004P22RIK, 3110009E18Rik, 38601, 4632404H12Rik, 4930486L24Rik, 4930563M21Rik, 4933436I01Rik, 5730596B20Rik, 6030458C11Rik, 6820408C15Rik, 9330133O14Rik, A130010J15Rik, A430005L14Rik, A430090L17Rik, A630091E08Rik, A730049H05Rik, A830039N20Rik, AA986860, Aaas,
Aacs, Aamdc, Aars1, Abcc10, Abcd4, Abcf2, Abhd11, Abhd17b, Abr, Acap2, Acap3, Acly, Acsl4, Actr3b, Actrt3, Acyp1, Adam10, Adam21, Adamts16, Adamts17, Adamts18, Adck2, Adcy10, Adcy2, Adgrb3,
Adgrf1, Adgrg4, Adgrg7, Adh5, Adh7, Adipor2, Adissp, Adm, Adnp, Adora3, Adra1b, Afg3l1, Agfg1, Ago1, AI173486, AI314976, AI324046, AI427515, AI449175, AI842396, AI854703, AI987944, Prg3, Aip, Ajuba,
AK122525, Akap10, Akap12, Akap19, Akap8l, Akip1, Akr1a1, Akr1b7, Akr1c12, Akr1d1, Akt1s1, Aldh18a1, Aldh1a2, Aldh1l2, Aldh7a1, Aldoc, Alg12, Alg14, Alg3, Alppl2, Alx3, Amacr, Amd2, Amer2, Amot,
Anapc13, Anapc7, Angel2, Ank3, Ankle2, Ankrd1, Ankrd37, Ankrd39, Ankrd46, Anxa10, Aox1, Ap1g1, Ap2m1, Ap4s1, Apba2, Api5, Aplf, Por, Arhgap11a, Arhgap22, Arhgap28, Arhgap4, Arhgef12, Arid3a, Arid3b,
Arid5b, Arih2, Arl2bp, Arl5b, Arpc5, Arrb2, Arrdc3, Arsb, Artn, Asb1, Asns, Asxl1, Pgap2, Atf1, Atg101, Atg13, Atg2b, Atn1, Atox1, Atp13a5, Atp2a2, Atp5f1b, Atp5mc2, Atp5mc3, Atp6ap2,
Atp6v1e2, Atp7b, Atrx, Atxn2l, Atxn7l2, AU014645, AU015836, AU016693, AV249152, AW049829, AW146154, AW209491, AW555464, Axin2, AY616753, B330016D10Rik, B530045E10Rik, B9d1, Bag2, Bag4, Bag6, Banf1, Basp1, Bbs5, BC002059,
BC005471, BC011248, BC013529, BC020077, BC023105, BC023829, BC027061, BC030867, BC031181, BC031853, BC037393, BC048502, BC049762, BC052040, Bcar1, Bcl2l11, Bcl2l14, Bcl9, Bcl9l, Bclaf1, Bend5, Bltp3b, Bmal2, Bmper, Bnip1,
Bnip3l, Bola1, Bphl, Brca2, Brf1, Brix1, Btbd9, Btf3l4, Btg2, Btrc, Bub3, Bzw1, C130046B21Rik, C1qtnf2, C2cd5, C3ar1, C79407, C9, Cab39, Cab39l, Cables1, Cabs1, Cacnb2, Cacng3, Calcoco2,
Cald1, Calhm2, Camk1d, Camk2d, Caml, Cap2, Capns1, Caprin1, Capza1b, Casd1, Casp7, Cast, Cbll1, Cbr2, Cbx3, Cc2d1b, Ccdc121, Ccdc124, Ccdc174, Ccdc186, Ccdc202, Ccdc34, Ccin, Ccl24, Ccn1,
Ccn2, Ccr2, Cct6b, Cd2, Cd209b, Cd24a, Cd300lg, Cd302, Cd38, Cd46, Cd47, Cd48, Cdc20, Cdc25c, Cdc45, Cdc5l, Cdc73, Cdca2, Cdhr3, Cdk14, Cdk17, Cdk19, Cdk20, Cdk5rap2, Cdk6,
Cdkal1, Cdkl3, Cdkn2aip, Cdkn2b, Cdkn2d, Cdr2, Cdyl, Celf1, Celsr3, Cenpl, Cenpo, Cenpq, Cenpu, Cep72, Ces2a, Cfap299, Cfap418, Cfap53, Cfdp1, Cfl1, Chaf1b, Chchd3, Chd1l, Chd6, Chek1,
Chm, Chrnb4, Chrnd, Chst15, Chst9, Cibar1, Cimap1d, Cimap3, Cish, Cks1b, Cks2, Clic6, Clmb, Cln3, Clns1a, Cmklr2, Cmtr1, Cnih1, Cnksr3, Cnnm2, Cnot11, Cnot4, Ccr4, Cnot8, Cnpy2,
Cnpy3, Coa5, Coa6, Coa7, Cog3, Col12a1, Col23a1, Col26a1, Col4a1, Col6a1, Col9a3, Cops3, Cops4, Cops5, Coq3, Coro6, Cox18, Cox20, Cox6c, Cox7c, Cpeb4, Cplx1, Cplx3, Cpne3, Cradd,
Creb1, Creb3l2, Crtc1, Cryba2, Crygd, Cryzl1, Csde1, Csf2rb2, Csnk1a1, Csrp1, Cst5, Cstdc1, Cstf2t, Ctbp1, Ctbp2, Ctbs, Ctc1, Ctf1, Ctsj, Cwc27, Cwf19l2, Cxcl9, Cxxc1, Cyp26a1, Cyp2j5,
Cyp39a1, Cyria, Cyth1, Cyth2, D630029K05Rik, Dad1, Dcaf1, Dcaf12l2, Dcaf8l, Dcbld2, Dcn, Dcst1, Dcx, Ddc, Ddhd1, Ddit4, Ddit4l, Ddx11, Ddx19b, Ddx25, Ddx31, Ddx3x, Ddx47, Ddx5, Dedd,
Defb45, Dema1, Dennd1a, Dennd2c, Desi1, Dgke, Dhcr7, Dhrs1, Dhrs7, Hrh2, Dhx36, Dhx38, Dhx57, Dhx8, Dicer1, Dido1, Dkkl1, Dlgap1, Dlx1, Dmbx1, Dmrt3, Dnaaf6rt, Dnai7, Dnaja3, Dnajb6,
Dnmbp, Dpagt1, Dpf2, Dph1, Dph3, Dram2, Drc3, Dscc1, Dse, Dsn1, Dst, Dtymk, Dusp12, Dusp16, Dusp4, Dusp6, Dvl2, Dync1i1, Dync1li1, Dync2i2, Dynll2, Dynlt2b, Eaf2, Ech1, Edem3,
Edn1, Eea1, Eef1g, Eef2k, Efemp1, Efna5, Efnb2, Egln1, Egln2, Eif2ak1, Eif2b2, Eif2s1, Eif3a, Eif4a1, Eif4ebp1, Eif4enif1, Eif5a2, Eif5b, Eif6, Elapor1, Elavl2, Elf3, Elovl4, Elp3, Emb,
Emg1, Emilin2, Enc1, Eno1, Enpp2, Ensa, Eomes, Hlf, Epc1, Epha5, Ephb3, Ephx4, Epn2, Eprs1, Eps8, Eral1, Eras, Ercc1, Ercc2, Ercc4, Ercc5, Erh, Erlin1, Esd, Esm1,
Etf1, Etv4, Eva1a, Evx1, Ewsr1, Exosc2, Exosc8, Ext1, F11, F13b, F2r, Faap100, Fabp4, Faf2, Fam110b, Fam135a, Fam13c, Fam181b, Fam20b, Fam53c, Fam78b, Fam91a1, Fam98b, Fancb, Fancc,
Fancg, Fancl, Farsa, Fasl, Fastkd2, Fat4, Fbxl12os, Fbxl19, Fbxl20, Fbxo38, Fbxw2, Fdx1, Fem1a, Fem1c, Fermt2, Fgb, Fgf18, Fgf7, Fgf9, Fgfbp1, Fgfbp3, Fgfr1, Fgfr2, Fgl2, Fhit,
Fhod1, Fig4, Fignl1, Fkbp2, Fkbp3, Fktn, Fmc1, Fmo4, Fos, Foxb1, Foxe1, Foxo1, Foxo3, Foxred1, Fras1, Frat1, Frat2, Frem2, Frmd4b, Frmd6, Frmd8, Fryl, Fscn1, Ftdc2, Ftsj3,
Furin, FUT10, Fxyd2, G2e3, G3bp2, Gabpb1, Gabpb2, Gad1, Gadd45a, Galk1, Galk2, Galnt11, Galnt7, Gapt, Gas2, Gc, Gbp2, Gcnt1, Gcsh, Gdi1, Gid8, Git2, Gkn1, Gldnos, Glis1,
Glra2, Glra4, Glrx3, Glrx5, Glt28d2, Glud1, Gm4814, Gm4876, Gm5094, Gmppb, Gmpr2, Gna14, Gnas, Gne, Gng12, Gng3, Gngt1, Golph3, Golm1, Gpam, Gpatch4, Gpc5, Gphn, Gpr139, Gpr85,
Gpx1, Gpx4, Gpx8, Gramd1a, Grcc10, Grhl2, Gria2, Grik4, Grm1, Grm8, Grpel2, Gsc, Gsta3, Gsta4, Gstm1, Gtf2a2, Gtf2i, Gtf3c6, H1f10, H2-M11, H2ac12, H2ac8, H2ax, H2bc1, H2bc11,
H2bc14, H2bc22, H2bc27, H2bc6, H3c7, H3f3b, H4c14, H4c3, H4c6, H4c9, Hacd2, Hadha, Hax1, Hccs, Hcfc1, Hcls1, Hdac4, Hdac9, Hdhd2, Hdlbp, Heatr3, Heca, Heg1, Hells, Helt,
Hexim1, Hibadh, Hint1, Hint3, Hipk1, Hipk2, Hk3, Hlx, Hnf1b, Hnrnpa1, Hnrnpa2b1, Hnrnpa3, Hnrnph1, Hnrnpl, Hnrnpll, Homer2, Hoxa7, Hoxb6, Hoxc9, Hp1bp3, Hs2st1, Hs3st1, Hs6st2, Hsp90aa1, Hsp90ab1,
Hsp90b1, Hspa14, Hspa5, Hspa8, Hspa9, Htr1f, Htr5a, Hus1, Huwe1, Hyal1, Hyal2, Hykk, Hypk, Ier2, Ifi30, Ifi44l, Ifitm2, Ifitm5, Ifrd1, Ift56, Igbp1, Igf1, Igf2bp1, Igsf6, Igsf8,
Ikzf2, Il12a, Il12b, Il17d, IL1F9, Il1rn, Il34, Il6, Ing4, Ino80c, Insm1, Ints10, Ints8, Ipo5, Ipp, Iqsec3, Irak1bp1, Irak3, Irf3, Irf7, Irx5, Irx6, Isca1, Isl2, Ist1,
Isy1, Itfg1, Itga2b, Itga8, Itgav, Izumo4, Jade1, Jam2, Jarid2, Jchain, Jph1, Jph4, Jpt1, Junb, Kap, Kat14, Kat7, Katna1, Katnal2, Kcna6, Kcnd1, Kcnd3, Kcnj2, Kcnk13, Kctd5,
Kctd8, Kdf1, Kdm6b, Khdc4, Khdrbs3, Khnyn, Kif1a, Kif1b, Kif27, Kif2a, Kl, Klf12, Klf13, Klf4, Klf6, Klf7, Klhl2, Klk13, Klkb1, Klrh1, Kng1, Knstrn, Kpna4, Krr1, Krt14,
Krt86, Krtap19-5, Krtap3-2, Krtap5-1, Lama1, Lamc1, Lancl2, Large1, Lce1d, Ldhb, Lemd2, Leprotl1, Lin7b, Llgl1, Lmbr1l, LOC209380, LOC331392, LOC333669, LOC380687, LOC384806, LOC432436, LOC432555, LOC432602, LOC432723, LOC545758,
LOC545861, LOC621818, LOC625026, LOC626359, LOC629678, LOC639653, Lonrf2, Lpp, Lratd2, Lrch4, Lrp8os2, Lrrc40, Lrrc41, Lrrc4c, Lrrc55, Lrrc8b, Lrrtm3, Lsm14a, Lsm2, Ltc4s, Lurap1l, Lyrm1, Maco1, Madd, Maea,
Mael, Mageb1, Mageb18, Magi3, Magt1, Mak16, Mamstr, Manf, Map1lc3b, Map2k5, Map2k7, Map3k3, Map3k7, Map3k9, Mapk10, Mapk1ip1l, Mapt, Marchf10, Marcks, Mars1, Mast1, Mast2, Mastl, Matcap1, Matr3,
Mavs, Mb21d2, Mbd1, Mboat2, Mbtps1, Mccc1, Mcm5, Mcm8, Mcmbp, Mcts2, Mecp2, Med1, Med11, Med25, Mef2c, Meis1, Mesd, Mettl17, Mettl2, Mettl3, Mettl5, Mfap1a, Mfap3l, MGC99845, Mkrn1,
Mkrn3, Mkx, Mlana, Mmaa, Mmd, Mme, Mmp16, Mnat1, Morc2a, Morf4l1, Mov10, Mpc2, Mpdu1, Pfn2, Mphosph6, Mphosph8, Mrc1, Mrfap1, Mrgprb3, Mrpl11, Mrpl21, Mrpl23, Mrpl24, Mrpl27, Mrpl38,
Mrpl47, Mrpl51, Mrpl52, Mrps10, Mrps33, Ms4a6c, Ms4a8a, Msh2, Msl1, Msra, Msx2, Mtarc2, Mtch1, Mtfr1l, Mthfd1, Mtmr12, Mtpap, Mtss1, Muc13, Muc5ac, Muc6, Mxd4, Mybl2, Mycn, Myd88,
Myf6, Myh9, Myl12b, Myo10, Myo1g, Naa60, Nabp2, Nampt, Napb, Nasp, Nbn, Ncald, Nckap5l, Ncstn, Ndc80, Ndp, Ndrg3, Ndufb9, Ndufc2, Nedd1, Nedd4, Nelfa, Neo1, Nfat5, Nfatc4,
Nrf1, Nfe2l1, Nfyc, Ngly1, Nipa2, Nipal4, Nkain3, Nkx3-2, Nlgn1, Nlgn3, Nmnat3, Noct, Nol11, Nono, Nop10, Nop2, Nop58, Nosip, Notch1, Nox3, Npff, Npr1, Npy, Npy1r, Nqo1, Nr1i3,
Nr2e1, Nr3c1, Nr4a1, Nrp1, Nsf, Nt5dc3, Nt5m, Ntn4, Ntrk3, Nucb1, Nudcd2, Nudt4, Nufip2, Nup153, Nup155, Nup160, Nup35, Nup88, Nup93, Nup98, Nutm2, Ocln, Ofd1, Ogt, Oma1,
Opn5, Or11l3, Or13d1, Or13p8, Or1aa2, Or1j1, Or1o4, Or1r1, Or2h2, Or2k2, Or2m12, Or2w25, Or4b1d, Or4d11, Or4k15, Or51f5, Or52e15, Or52e5, Or5au1, Or5k1, Or5p80, Or5t16, Or6c208, Or6c217, Or6d15,
Or6k6, Or7g28, Or7g34, Or8d2, Or9g19, Orc5, Os9, Osbpl8, Osgepl1, Osr1, Ostf1, Otud7a, Otx1, Otx2, Oxa1l, P2ry1, Pafah1b3, Pan2, Pank4, Pard3, Parm1, Parp1, Parp14, Parp2, Patz1,
Pbld2, Pcbp1, Pcdh17, Pcdh18, Pcdh8, Pcdhgb7, Pcdhgc4, Pcgf5, Pcif1, Pck2, Pcmtd2, Pcsk1, Pcyt1a, Pdcd2, Pde12, Pde1a, Pde3a, Pde9a, Pdgfa, Pdgfd, Pdik1l, Pdlim7, Pdss2, Pef1, Pelo,
Pex10, Pex16, Pex3, Pex39, Pfdn6, Pgap6, Pigf, Pggt1b, Pgr, Pgs1, Phactr4, Phc1, Phc3, Phf12, Phf19, Phf21a, Phldb2, Phtf2, Phykpl, Piezo2, Pigk, Pik3c2a, Pik3r1, Pip4k2a, Pip4k2b,
Pipox, Pisd-ps2, Pitx2, Pkdrej, Pkm, Pla2g2e, Plcxd1, Pld1, Plek2, Plekha1, Plekhh2, Plekhm3, Plin2, Plk2, Plk4, Plp2, Plpp7, Pmfbp1, Pnma8a, Pnn, Pnpla6, Pnrc1, Pnrc2, Poc5, Polg2,
Rpa2, Polr2d, Pot1a, Ppdpf, Ppfia3, Pphln1, Ppil3, Ppl, Ppm1b, Ppm1d, Ppp1ca, Ppp1r10, Ppp1r3b, Ppp1r3f, Ppp2r2b, Ppp2r2d, Ppp2r3c, Ppp2r5c, Ppp4c, Pramel7, Prdm1, Prdx3, Prelid3b, Prepl, Prkaa1,
Prkacb, Prkcsh, Prkdc, Prkg1, Prl7a2, Prmt8, Prnd, Prpf18, Prpf4b, Prps1l3, Prr11, Prr14, Prss16, Prxl2c, Psd4, Psma3, Psmb1, Psmb5, Psmb6, Psmb7, Psmd2, Psmg2, Ptbp1, Ptcd3, Pten,
Ptgfrn, Ptgr2, Ptma, Ptov1, Ptp4a1, Ptp4a2, Ptpn14, Ptpn20, Ptpn21, Ptpn3, Ptprd, Ptprt, Pudp, Pxn, Pxylp1, Qki, Qrich2, Rab11a, Rab27a, Rab2a, Rab33a, Rab3c, Rab4a, Rab5a, Rab7,
Rab8a, Rabif, Rabl3, Rai14, Ralgps2, Ranbp2, Ranbp6, Rapsn, Rassf6, Rbm17, Rbm39, Rbm41, Rbm45, Rbm4b, Rbm5, Rbm7, Rbms1, Rbmx, Rbpj, Rcan2, Rcc1, Rcc1l, Rchy1, Rel, Relt,
Reps2, Rest, Rfc1, Rftn1, Rgs1, Rhbdd1, Rhof, Rigi, Ripk4, Rmi1, Rnase1, Rnase9, Rnf11, Rnf122, Rnf182, Rnf7, Sag, Rnpc3, Ro60, Ropn1l, Rp2, Rpf2, Rpl11, Rpl18, Rpl22l1, Rpl23,
Rpl24, Rpl3, Rpl31, Rpl36al, Rpl41, Rpl7, Rplp0, Rplp2, Rpp30, Rps10, Rps13, Rps19, Rps27, Rps29, Rps3, Rps3a1, Rps9, Rptn, Rpusd2, Rpusd4, Rras, Rrm1, Rrp1, Rrp15, Rspo2,
Runx1t1, Rxfp3, Rxylt1, Rybp, Ryr2, Sacs, Safb2, Samd7, Sav1, Saxo6, Scd1, Scgn, Scnn1g, Scrib, Scrn2, Sdf2, Sdf4, Sdha, Sec14l2, Sec23ip, Sec61a2, Sec61g, Sec62, Selenos, Senp1,
Senp6, Serinc1, Serinc5, Serpina3f, Serpinb13, Serpinb6c, Serpinc1, Sertad3, Sertm1, Sf3b3, Sap130, Sfmbt2, Sfpq, Sfr1, Sfrp2, Sfswap, Sp5, Sftpd, Spp1, Sh2b1, Sh3bp5l, Sh3gl3, Sh3glb1, Shisal2b, Shmt1, Siah1a,
Sidt1, Siglecg, Sim1, Sinhcaf, Sipa1l1, Sirt2, Six3, Ska2, Slc10a7, Slc11a2, Slc13a2, Slc15a4, Slc16a4, Slc16a9, Slc19a1, Slc19a2, Slc20a1, Slc25a3, Slc25a36, Slc25a5, Slc2a4, Slc30a2, Slc30a9, Slc31a1, Slc33a1,
Slc35a5, Slc35b4, Slc35h1, Slc36a4, Slc38a1, Slc38a2, Slc39a4, Slc41a1, Slc44a3, Slc45a1, Slc4a9, Slc66a2, Slc6a19, Slc8a1, Slco3a1, Slco4c1, Slco5a1, Slmap, Slx4ip, Smad2, Smad4, Smad6, Smap1, Smarcal1, Smim15,
Smim7, Smtn, Smurf1, Snai3, Snapc1, Snapc5, Snhg11, Snu13, Snx11, Snx25, Snx30, Snx4, Snx9, Sobp, Socs2, Socs5, Son, Sort1, Sostdc1, Sox13, Sox2, Sox30, Sox9, Sp1, Spaca1,
Spag1, Spata31g1, Specc1, Speer2, Sphkap, Spidr, Spink14, Spmip9, Spn, Spout1, Spred1, Spryd4, Spryd7, Add1, Srek1, Srf, Srpk3, Srsf3, Srsf7, Ssbp3, Ssr3, Ssr4, Ssu72, St8sia4, Stambpl1,
Star, Stard4, Stat6, Stau1, Steap3, Steap4, Stimate, Stk38, Stmn3, Stoml1, Stoml2, Stra6l, Strn4, Stt3b, Stx19, Stx6, Suclg2, Suds3, Sumo2, Supt3, Supt5, Syn3, Syncrip, Syt3, Syt6,
Szrd1, Tacc1, Tacstd2, Taf11, Tal1, Tapt1, Tars2, Tas2r121, Tas2r135, Tas2r140, Tbc1d15, Tbc1d19, Tbc1d2b, Tbc1d7, Tbce, Tbl1xr1, Tbx18, Tbx20, Tbx6, Tceal8, Tcf20, Tcf3, Tcf7l2, Tcfl5, Tcim,
Tcof1, Tcp11l1, Tefm, Tekt1, Tex15, Tfap2a, Tfap4, Tfg, Thap1, Thap12, Thbs1, Thbs2, Thrb, Tifa, Timm10b, Timm9, Tiparp, Tjp1, Tjp2, Tlcd3a, Tlnrd1, Tlr3, Tm9sf3, Tm9sf4, Tmc1,
Tmed1, Tmed10, Tmem128, Tmem131, Tmem144, Tmem151b, Tmem171, Tmem177, Tmem178, Tmem179b, Tmem216, Tmem229a, Tmem245, Tmem26, Tmem40, Tmem41b, Tmem50b, Tmem53, Tmem63a, Tmem64, Tmem87a, Tmem94, Tmsb10, Tmtc2, Tnc,
Tnfaip1, Tnfaip3, Tnfrsf18, Tnfrsf19, Tnfrsf8, Tnip1, Tnks, Tnnt3, Tnpo1, Tns4, Tomm40l, Top2a, Top3a, Topbp1, Topors, Tor1a, Tox4, Tpgs1, Tph1, Tpp2, Tpsb2, Traf4, Traip, Trak1, Trap1a,
Trappc13, Trappc2b, Trappc4, Trdmt1, Tril, Trim33, Trim40, Trim44, Trim52, Trim66, Trmo, Trmt11, Trmt1l, Trnt1, Trp53bp1, Trp53bp2, Tsc2, Tsen2, Tsn, Tspan7, Tspan9, Tssk6, Ttc1, Ttc33, Ttc8,
Ttc9c, Ttn, Tuba1b, Tubgcp5, Twist2, Txlna, Txlng, Txndc15, Tyw2, Uaca, Ubap1, Ubap2l, Ubash3b, Ubc, Ube2a, Ube2j1, Ube2t, Ube2w, Ube3a, Uba52, Ublcp1, Ubn1, Ubp1, Ubr2, Ubxn2a,
Uchl3, Ufc1, Ufm1, Uimc1, Uqcc2, Uqcrh, Usf1, Usp15, Usp27x, Usp38, Usp5, Usp53, Utp14b, Vhl, Vit, Vma22, Vmn1r89, Vmn1r230, Vps11, Vps13a, Vps26c, Vps33a, Vps33b, Vps35l, Vstm5, Vta1,
Vwc2, Wars1, Wasf3, Wbp1l, Wdhd1, Wdr13, Wdr20rt, Wdr26, Wdr59, Wdr83, Wsb1, Xcr1, Xirp2, Xpo7, Yap1, Ydjc, Ywhae, Ywhag, Zbed3, Zbtb14, Zbtb2, Zbtb20, Zbtb24, Zbtb37, Zbtb6,
Zbtb7b, Zc3h11a, Zc3h15, Zc3h8, Zcrb1, Zfa-ps, Zfat, Zfhx3, Zfp11, Zfp143, Zfp248, Zfp280b, Zfp286, Zfp37, Zfp385b, Zfp397, Zfp40, Zfp42, Zfp445, Zfp456, Zfp457, Zfp469, Zfp472, Zfp524, Zfp532,
Zfp60, Zfp608, Zfp617, Zfp619, Zfp689, Zfp69, Zfp706, Zfp729a, Zfp764l1, Zfp830, Zfp9, Zfp91, Zfp945, Zfpl1, Zfr2, Zfyve1, Zhx1, Zik1, Zkscan3, Zmat2, Zmym2, Zmynd8, Znrd2, Zranb2, Zswim1,
Zswim2
